microRNA set: FAM196B
Species: Homo sapiens
Database: miEAA, miRTarBase mature

microRNAs (14):
hsa-miR-181b-2-3p, hsa-miR-7112-3p, hsa-miR-6739-3p, hsa-miR-6807-3p, hsa-miR-34c-3p, hsa-miR-425-5p, hsa-miR-181b-3p, hsa-miR-4711-5p, hsa-miR-217-5p, hsa-miR-375-3p, hsa-miR-6890-3p, hsa-miR-4420, hsa-miR-1236-5p, hsa-miR-653-3p
